# Srf

Organism: Mus musculus
Source: miEAA, miRTarBase mature

microRNAs (5):
- mmu-miR-124-3p
- mmu-miR-125b-1-3p
- mmu-miR-133a-3p
- mmu-miR-150-5p
- mmu-miR-1a-3p
